Organism: Homo sapiens
Source: miEAA, miRBase Seed family mature

microRNAs (1):
hsa-miR-374b-3p

microRNA set: UUAGCAG
